Organism: Sus scrofa
Source: singleCellBase
Tissue: Blood

Markers, PMID 30564855 (13):
CD14, CD33, CD74, FCER1A, FLT3, IFI30, ITGB7, LOC100738907, PLAC8, SIRPA, SLA-DRA, SLA-DRB1, SYNGR2

Cell type: Dendritic cells, Blood
Papers: The genomic organization and expression pattern of the low-affinity Fc gamma receptors (FcgammaR) in the G_ttingen minipig
